Organism: Escherichia coli K-12
Source: Gene Ontology annotations
Aspect: biological process
Evidence codes: EXP inferred from experiment; IBA biological aspect of ancestor; IDA direct assay; IMP mutant phenotype

Genes annotated directly (3):
- dppA (dipeptide ABC transporter periplasmic binding protein): acts upstream of or within, EXP PMID:1956284
- fliM (flagellar motor switch protein FliM): involved in, IBA
- rbsB (ribose ABC transporter periplasmic binding protein): acts upstream of or within, IDA PMID:1304894; IMP PMID:339843

Further genes annotated to more specific terms (1):
aer

GO term: positive chemotaxis
The directed movement of a motile cell or organism towards a higher concentration of a chemical.
Identifier: GO:0050918
Synonyms: chemoattraction
Parent terms: is a chemotaxis
Child terms with annotated genes: positive aerotaxis (1)
